Set: ZNF687
Species: Homo sapiens
Database: Enrichr library BioPlex 2017
Set type: proteins that physically interact with the named protein or belong to its complex
Resource: http://bioplex.hms.harvard.edu/

Genes (11):
- ARIH1 (ariadne RBR E3 ubiquitin protein ligase 1)
- CDC16 (cell division cycle 16)
- CSNK2A2 (casein kinase 2 alpha 2)
- GATAD2A (GATA zinc finger domain containing 2A)
- KCTD17 (potassium channel tetramerization domain containing 17)
- LLGL2 (LLGL scribble cell polarity complex component 2)
- P4HA3 (prolyl 4-hydroxylase subunit alpha 3)
- PRDM5 (PR/SET domain 5)
- TSPYL1 (TSPY like 1)
- ZNF263 (zinc finger protein 263)
- ZNF408 (zinc finger protein 408)
